Organism: Homo sapiens
Source: Enrichr library Rare Diseases AutoRIF Gene Lists
Set type: genes associated with a disease
Resource: https://amp.pharm.mssm.edu/geneshot/

Genes (107):
ABO, AFM, APOC2, APOE, APP, ATP2A1, ATXN1, ATXN3, BIN1, BOLL, C2, C3, C9, C9orf72, CA2, CASP3, CD4, CDC42, CDC42BPA, CDC42BPB, CDK4, CDKN1A, CEBPD, CELF1, CELF2,
CHAD, CIC, CKM, CLC, CLCN1, CNBP, COIL, CRH, CTCF, DDX5, DMD, DMPK, DMWD, DROSHA, ERCC1, ERG, FAP, FEN1, FKRP, FMR1, GAA, GAL, GLA, HP, HSPB2,
HTT, IGFBP3, INSR, KIT, LDB3, LIG1, MAL, MAPT, MBNL1, MBNL2, MBNL3, MEF2A, MMD, MSH2, MSH3, MSH6, MTM1, MVP, MYC, MYOD1, MYOG, NAV1, NGF, NODAL, NUCLEOLIN,
PCNA, PGD, POLE, POMC, PRKCG, PRKN, PRL, PTH, RAN, RBFOX1, RHO, RHOA, ROCK1, RYR1, RYR2, RYR3, SCD, SCN4A, SCN5A, SIX5, SP1, SRF, STAR, STAU1, TCF4,
TG, TNF, TNNT2, TNR, TPM3, TRH, TTN

Set: Congenital myotonic dystrophy
